'de novo' protein folding
Aspergillus nidulans FGSC A4, Gene Ontology annotations

The process of assisting in the folding of a nascent peptide chain into its correct tertiary structure.

Identifier: GO:0006458
Synonyms: nascent chain protein folding
Parent terms: is a protein folding
Child terms with annotated genes: 'de novo' cotranslational protein folding (4)
Aspect: biological process
Evidence codes: IBA biological aspect of ancestor; IEA electronic annotation

Genes annotated directly (1):
- rot1: involved in, IBA; IEA

Genes annotated directly: involved in, IEA (4):
- AN10778
- ANIA_02731 (type I HSP40 co-chaperone YDJ1)
- ANIA_09409 (protein HGH1)
- hsp60 (chaperone ATPase hsp60)

Further genes annotated to more specific terms (4):
ANIA_01662, ANIA_02417, ANIA_04616, ANIA_07143
